Pelizaeus-Merzbacher disease
Homo sapiens, DISEASES (Jensen lab), knowledge channel; confidence from 1 to 5

A hypomyelinating leukodystrophy characterized by impaired myelin formation, nystagmus, spastic quadriplegia, ataxia, and developmental delay that has material basis in mutation in the PLP1 gene on chromosome Xq22.

Identifier: DOID:3210
Synonyms: Cockayne Pelizaeus Merzbacher Disease; diffuse familial brain sclerosis; HLD1; hypomyelinating leukodystrophy 1; PMD; sudanophilic leukodystrophy
Parent terms: is a hypomyelinating leukodystrophy; is a X-linked recessive disease

Genes annotated directly (1):
- PLP1 (proteolipid protein 1): confidence 5, MedlinePlus
